TG(18:0/18:3(6Z,9Z,12Z)/18:4(6Z,9Z,12Z,15Z))
Homo sapiens, Harmonizome dataset HMDB Metabolites of Enzymes

Link: http://www.hmdb.ca/metabolites/HMDB45121
Set type: metabolite
Association: protein-metabolite associations by manual literature curation
Measurement: association by literature curation

Genes (34):
- MOGAT1 (monoacylglycerol O-acyltransferase 1)
- MOGAT3 (monoacylglycerol O-acyltransferase 3)
- CPT1B (carnitine palmitoyltransferase 1B)
- MTTP (microsomal triglyceride transfer protein)
- LIPF (lipase F, gastric type)
- APOA1 (apolipoprotein A1)
- PNPLA3 (patatin like domain 3, 1-acylglycerol-3-phosphate O-acyltransferase)
- DGAT1 (diacylglycerol O-acyltransferase 1)
- DGAT2 (diacylglycerol O-acyltransferase 2)
- LPL (lipoprotein lipase)
- APOA5 (apolipoprotein A5)
- LIPG (lipase G, endothelial type)
- APOC3 (apolipoprotein C3)
- MOGAT2 (monoacylglycerol O-acyltransferase 2)
- CETP (cholesteryl ester transfer protein)
- LIPA (lipase A, lysosomal acid type)
- CEL (carboxyl ester lipase)
- LIPC (lipase C, hepatic type)
- CPT2 (carnitine palmitoyltransferase 2)
- LIPE (lipase E, hormone sensitive type)
- MGLL (monoglyceride lipase)
- CES1 (carboxylesterase 1)
- PNLIPRP1 (pancreatic lipase related protein 1)
- APOB (apolipoprotein B)
- CD36 (CD36 molecule (CD36 blood group))
- PLB1 (phospholipase B1)
- P4HB (prolyl 4-hydroxylase subunit beta)
- APOE (apolipoprotein E)
- PNLIP (pancreatic lipase)
- SLC27A1 (solute carrier family 27 member 1)
- APOA4 (apolipoprotein A4)
- PNPLA4 (patatin like domain 4, phospholipase and triacylglycerol lipase)
- CPT1A (carnitine palmitoyltransferase 1A)
- PNLIPRP2 (pancreatic lipase related protein 2 (gene/pseudogene))
